Organism: Homo sapiens
Source: miEAA, GO Annotations indirect mature

microRNAs (51):
hsa-miR-8080, hsa-miR-3126-5p, hsa-miR-141-5p, hsa-miR-149-5p, hsa-miR-6133, hsa-miR-507, hsa-miR-20a-3p, hsa-miR-6875-5p, hsa-miR-4533, hsa-miR-5691, hsa-miR-129-5p, hsa-miR-5006-3p, hsa-miR-6129, hsa-miR-603, hsa-miR-6127, hsa-miR-492, hsa-miR-557, hsa-miR-8485, hsa-miR-6834-5p, hsa-miR-4510, hsa-miR-92a-3p, hsa-miR-3680-3p, hsa-miR-6130, hsa-miR-26b-5p, hsa-miR-584-3p,
hsa-miR-4747-5p, hsa-miR-1304-5p, hsa-miR-623, hsa-miR-5196-5p, hsa-miR-6828-3p, hsa-miR-6805-3p, hsa-miR-16-2-3p, hsa-miR-450b-5p, hsa-miR-195-3p, hsa-miR-204-5p, hsa-miR-4755-5p, hsa-miR-6734-5p, hsa-miR-767-3p, hsa-miR-34a-5p, hsa-miR-26a-5p, hsa-miR-548an, hsa-miR-3194-3p, hsa-miR-103b, hsa-miR-6832-3p, hsa-miR-1226-5p, hsa-miR-335-5p, hsa-miR-211-5p, hsa-miR-558, hsa-miR-124-3p, hsa-miR-9500,
hsa-miR-6728-3p

microRNA set: hepatocyte apoptotic process (GO:0097284)
